D-2-hydroxyglutaric aciduria 1
Danio rerio, Alliance of Genome Resources disease annotations

A D-2-hydroxyglutaric aciduria that has material basis in homozygous or compound heterozygous mutation in D2HGDH on 2q37.3.

Identifier: DOID:0111351
Synonyms: D2HGA1; D2HGDH-RELATED CONDITION
Parent terms: is a D-2-hydroxyglutaric aciduria; is a autosomal recessive disease
Evidence codes: IEA electronic annotation

Associated genes (1):
- d2hgdh (D-2-hydroxyglutarate dehydrogenase): implicated via orthology, IEA based on D2HGDH (Hsa)
